Organism: Homo sapiens
Source: Enrichr library PheWeb 2019
Set type: genes mapped to variants associated with a trait
Resource: http://pheweb.sph.umich.edu/

Genes (27):
- CA10 (carbonic anhydrase 10 (inactive))
- CCDC13 (coiled-coil domain containing 13)
- DKK1 (dickkopf Wnt signaling pathway inhibitor 1)
- GLTPD2 (glycolipid transfer protein domain containing 2)
- C17orf67 (chromosome 17 open reading frame 67)
- KRABD1 (KRAB domain containing 1)
- KCNMB2 (potassium calcium-activated channel subfamily M regulatory beta subunit 2)
- ENSG00000273291
- ANKH (ANKH inorganic pyrophosphate transport regulator)
- LUZP2 (leucine zipper protein 2)
- CYP8B1 (cytochrome P450 family 8 subfamily B member 1)
- ACKR2 (atypical chemokine receptor 2)
- TCERG1L (transcription elongation regulator 1 like)
- NPAS3 (neuronal PAS domain protein 3)
- TSPAN7 (tetraspanin 7)
- ZNF608 (zinc finger protein 608)
- PABPC5 (poly(A) binding protein cytoplasmic 5)
- FAM120B (family with sequence similarity 120 member B)
- SMCO4 (single-pass membrane protein with coiled-coil domains 4)
- TUSC1 (tumor suppressor candidate 1)
- NIPSNAP3A (nipsnap homolog 3A)
- CTNND2 (catenin delta 2)
- PCP4 (Purkinje cell protein 4)
- KCNG1 (potassium voltage-gated channel modifier subfamily G member 1)
- BRAT1 (BRCA1 associated ATM activator 1)
- HIGD1A (HIG1 hypoxia inducible domain family member 1A)
- PLEKHM1 (pleckstrin homology and RUN domain containing M1)

Gene set: Herpes zoster
